Organism: Homo sapiens
Source: DisGeNET, curated associations
Class: Disease or Syndrome

Associated genes (19):
- SERPINA3 (serpin family A member 3): score 0.30; CTD; 3 papers
- ASAH1 (N-acylsphingosine amidohydrolase 1): score 0.30; CTD; 2 papers
- ASNS (asparagine synthetase (glutamine-hydrolyzing)): score 0.30; CTD; 1 papers
- AP1S1 (adaptor related protein complex 1 subunit sigma 1): score 0.30; CTD; 1 papers
- FABP1 (fatty acid binding protein 1): score 0.30; CTD; 2 papers
- HPN (hepsin): score 0.30; CTD; 2 papers
- LSS (lanosterol synthase): score 0.30; CTD; 2 papers
- PPARG (peroxisome proliferator activated receptor gamma): score 0.30; CTD; 1 papers
- SCD (stearoyl-CoA desaturase): score 0.30; CTD; 1 papers
- SLC2A3 (solute carrier family 2 member 3): score 0.30; CTD; 2 papers
- TAGLN (transgelin): score 0.30; CTD; 3 papers
- NR0B2 (nuclear receptor subfamily 0 group B member 2): score 0.30; CTD; 3 papers
- FADS2 (fatty acid desaturase 2): score 0.30; CTD; 1 papers
- DEPP1 (DEPP autophagy regulator 1): score 0.30; CTD; 3 papers
- NUPR1 (nuclear protein 1, transcriptional regulator): score 0.30; CTD; 1 papers
- WIPI1 (WD repeat domain, phosphoinositide interacting 1): score 0.30; CTD; 3 papers
- FNDC4 (fibronectin type III domain containing 4): score 0.30; CTD; 3 papers
- GDPD3 (glycerophosphodiester phosphodiesterase domain containing 3): score 0.30; CTD; 3 papers
- INHBE (inhibin subunit beta E): score 0.30; CTD; 1 papers

Disease: Lipoidosis
UMLS: C0023794
